# ZNF527 (zinc finger protein 527)

Organism: Homo sapiens
Source: ChEA3 tissue library, muscle
Content: genes co-expressed with the factor in samples of this tissue

Co-expressed genes (300):
MTO1 RP11-111M22.2 HYKK ZNF506 SLC35E3 ZNF793 TCF23 ZNF493 LRRC57 RP11-307A17.2 HINFP ZNF26 RPS6KA5 FAM221A SSTR2 KIR3DX1 CCDC30 ZNF713 C2orf81 ZNF347 RPAP2 CA5A RP11-386I23.1 NOPCHAP1 OR7D2
ZC3H12D PPP5D1P SHPRH TMEM192 SLC27A5 NPFFR1 TPH2 ZNF562 PDE6A ATP9B SLFN12L TMEM236 MCF2L2 FAM228B PLEKHD1 EFCAB3 CTD-2554C21.2 SLC14A2 ZNF546 AKR1B15 RP11-455G16.1 FAM47E IKZF3 SPATA6L KIF6
OLA1P3 ZNF383 INO80C LCLAT1 C4BPB ZNF891 CCDC125 FRK CATSPERG ZFP14 AC008072.1 ZBTB25 ZNF429 RP11-169L17.3 ZNF471 GPALPP1 NCMAP ZBTB8B ZNF445 RP11-74M13.4 ZNF674 CYP3A5 NIBAN3 ZNF101 RASEF
C12orf76 GLB1L3 ALG11 ACBD7 TMC2 ERVW-1 TEX9 AL023806.1 RP11-124L9.2 ZNF519 ZNF37A DLEU1 CLN5 RP11-536C10.3 ZDHHC15 PGBD2 HELB RDH16 SPN GABPB2 ZNF780A FAM241A RP1-76C18.1 ZNF670-ZNF695 ZKSCAN3
GSTO2 MTRFR FBXO15 ZSCAN30 ORC4 HLA-DQA1 KLRD1 WDPCP ZNF480 INTU ADAMTSL3 PXMP4 HCAR1 FSIP2 KIAA1328 CEP43 CYB5R5 RP11-47I22.4 RBM28 WHAMMP2 UNC80 GALR1 STK33 POU5F2 PDE12
PEX26 KPNA5 TSPAN10 ADH4 CTCFL CYB5R4 SIGLEC8 GPLD1 ITK C12orf60 RP5-1000K24.2 ANXA13 CCDC171 ZNF382 ZNF431 CFAP69 ZNF426 KYNU LINC02898 TCAF2 CHST12 CATSPER2 PLPP2 FAM227A IGFL4
ADGRF1 SPEF2 ZNF200 RP11-226E21.4 RP11-10O17.1 NANOGP1 ZNF280D LRRTM4 OPHN1 UGT1A1 CCDC122 FOXL2NB FMO5 RP11-9J18.1 SFT2D2 FBXO48 GRM6 PARP15 FGF13 WHAMMP3 ADAM32 MACROD2 NXNL2 NWD1 IYD
TMEM212 MPLKIP GFI1B SULT1B1 ANKLE1 ATXN3 SFXN2 CRYBB2P1 AC073065.3 SPP2 RNFT2 SCART1 HTRA4 GOLGA8R NEDD4 ZNF225 ASB3 TPK1 WDR93 PCDHA4 ACSM2A USP8 CCDC144A CDKL5 KLF8
SH2D3A FCRL5 ANKUB1 TOGARAM2 SRD5A1 FRRS1L EYS YWHAQP5 AP3B2 ASTN2 KIAA2012 MARVELD3 TSLIG3C ODF2L TYW5 MIPOL1 CYP4F8 PDZD9 SACK1F MOBP MYO15A WDR31 REDIC1 LRRC74B METTL8
ZNF585A ZNF440 C4orf36 PAAF1 C15orf40 APOL4 POTEC CCDC169 ZNF19 GYG2P1 SPINK9 THUMPD1 SLC19A4P CMSS1 METTL2B SULT1C5P RP11-44F14.1 LY9 ZNF774 TMEM106B DELEC1 CCDC144BP TIGD1 DISP2 CCL22
ACSM2B CCDC148 TRAPPC3L IQCF3 LINS1 NPAP1 ZNF37BP SLC26A8 RNF125 XRCC2 NFX1 SHC4 NOX5 RP11-749H20.3 NANOG PATE4 SCAI B4GALNT2 CA5B CAPS KCNB1 BLOC1S6 DPY19L2P2 CEACAM22P CASP10
RILPL2 MGAT4C ZNF70 HSD17B2 EIF4E RP11-484L7.2 ZC3H11D ZNF549 ANKRD36BP2 TBC1D32 GPR82 KLHL6 MAB21L3 GOLGA2P5 FTO MRPS17P1 RP1L1 STK3 UTS2B BORCS8 ZNF660 UPB1 CFAP221 BCL2L14 ZNF788P
